Disease: autosomal dominant intellectual developmental disorder 44
Species: Caenorhabditis elegans
Database: Alliance of Genome Resources disease annotations
Description: An autosomal dominant intellectual developmental disorder that has material basis in an autosomal dominant mutation of the TRIO gene on chromosome 5p15.2.
Identifier: DOID:0070074
Synonyms: autosomal dominant intellectual developmental disorder 44 with microcephaly; autosomal dominant mental retardation 44; autosomal dominant non-syndromic intellectual disability 44; Mercer-Ba syndrome; MICROGNATHIA-RECURRENT INFECTIONS-BEHAVIORAL ABNORMALITIES-MILD INTELLECTUAL DISABILITY SYNDROME; MRD44
Parent terms: is a autosomal dominant intellectual developmental disorder
Evidence codes: IEA electronic annotation

Associated genes (1):
- unc-73 (CRAL-TRIO domain-containing protein;DH domain-containing protein;Rho guanine nucleotide exchange factor 26;Triple functional domain protein): implicated via orthology, IEA based on TRIO (Hsa)
